# abnormal podocyte adhesion

Organism: Mus musculus
Source: Mouse Genome Informatics, Mammalian Phenotype annotations of single-gene genotypes

any anomaly in the adhesive properties of glomerular podocytes, resulting in abnormal cell to cell and cell to extracellular matrix (ECM) interactions; podocytes adhere tightly to ECM components of the glomerular basement membrane via an integrin-laminin-actin axis to maintain a functional filtration barrier in the presence of mechanical stress

Genes whose perturbation gives this phenotype (2):
- Actn4 (actinin alpha 4): Actn4<tm1Mrpk>/Actn4<tm1Mrpk> PMID:17082197
- Myo9a (myosin IXa): Myo9a<em1Atuf>/Myo9a<+> PMID:33412162

Identifier: MP:0011864
Synonyms: abnormal podocyte adherence; abnormal podocyte-ECM adhesion
Parent terms: is a abnormal cell adhesion; is a abnormal podocyte physiology
Child terms with annotated genes: detached podocyte (1)
